MPO Gene-Phenotype Associations
Organism: Mus musculus (genes given as human orthologs)
Source: Harmonizome
observed phenotypes of transgenic mice collected from mouse phenotyping studies

GATA4, HGS, NODAL, OTX2, SMAD2 (absent foregut; absence of the anterior portion of the primitive digestive tube of the embryo that lies cephalic to the junction of the yolk stalk, consists of endodermal tissue, and gives rise to the pharynx, lower respiratory system, esophagus, stomach, duodenum proximal to the biliary tract, liver, pancreas, biliary tract, and gall bladder (Mammalian Phenotype Ontology, MP_0012083))
ASIC3, BBS1, CEP290, CLCN3 (photoreceptor inner segment degeneration; retrogressive pathologic change in the photoreceptor region which contains the machinery of the cell (mitochondria, golgi, endoplasmic reticulum, etc) and where opsin molecules are assembled and passed to be part of the outer segment region (Mammalian Phenotype Ontology, MP_0008580))
CHRD (absent nodose ganglion; absence of the large group of sensory neuron cell bodies, anterior to the jugular vein, associated with the vagus nerve (tenth cranial nerve) (Mammalian Phenotype Ontology, MP_0001089))
SMARCAL1 (thick hippocampus stratum oriens)
NXF2 (meiotic nondisjunction; failure of homologous chromosomes to separate to the cell poles at anaphase (Mammalian Phenotype Ontology, MP_0009566))
CHRD (absent mandibular condyloid process; absence of the round bump of bone and constricted neck portion that arises from the upper surface of the mandibular ramus (perpendicular portion) and articulates with the articular disk of the temporomandibular joint (Mammalian Phenotype Ontology, MP_0004911))
POU4F1 (absent red nucleus; absence of the pale pink structure located in the tegmentum of the midbrain next to the substantia nigra and involved in motor coordination (Mammalian Phenotype Ontology, MP_0012268))
DRD4, HTR6, POMC, PPP1R1B, SLC6A1 (hyperactivity elicited by ethanol administration; increased activity after ingestion of alcohol (Mammalian Phenotype Ontology, MP_0002629))
TGFB2 (absent pterygoid process; absence of the process projecting downward from either side of the sphenoid bone, in vertebrates divided into two plates, an inner and an outer (sometimes called the lateral and medial); the posterior nares pass through the space, called the pterygoid fossa, between the processes (Mammalian Phenotype Ontology, MP_0004454))
CLCN3, DISC1, GM2A, NR2E1, RELN (abnormal entorhinal cortex morphology; any structural anomaly of the structure in the anterior parahippocampus that lies forward of the parahippocampal cortex and immediately medial to the perirhinal cortex, bounded superiorly by the hippocampus and inferiorly by the collateral sulcus (Mammalian Phenotype Ontology, MP_0006300))
HOXA10, KAT2A, LMNA (small xiphoid process; reduced size of the caudal tip of the sternum (Mammalian Phenotype Ontology, MP_0004680))
FGF9, LGR4, LHCGR (epididymis hypoplasia; underdevelopment or reduced size, usually due to a reduced number of cells, of the elongated structure connected to the posterior surface of the testis that transports, stores, and matures spermatozoa between testis and vas deferens (Mammalian Phenotype Ontology, MP_0004932))
TUSC2 (adipose tissue necrosis; morphological changes resulting from pathological death of adipose tissue; usually due to irreversible damage (Mammalian Phenotype Ontology, MP_0013249))
FGFR2, GLI3, MKS1 (split sternal manubrium; the appearance of an abnormal division of the cranial most segment of the sternum (Mammalian Phenotype Ontology, MP_0012667))
CHD7, ISL1, LHX4, PITX2, RPGRIP1L (small rathke's pouch; reduced size of the pouch of ectoderm which grows out from the upper surface of the embryonic stomodeum and gives rise to the anterior and intermediate lobes of the pituitary gland (Mammalian Phenotype Ontology, MP_0013349))
LMX1B, PITX1 (absent ilium; absence of the broad, flaring portion of the hip bone, which is distinct at birth, but later fuses with the ischium and the pubis (Mammalian Phenotype Ontology, MP_0004688))
EP400, GFI1B, LIG1, RAPGEF2 (absent erythrocytes; lack of mature red blood cells (Mammalian Phenotype Ontology, MP_0000215))
CRLF3, GLDC, RAB5C, RSBN1, SIRT4 (increased circulating fructosamine level; increase in the concentration in the blood of total non enzymatic glycated proteins in the blood (Mammalian Phenotype Ontology, MP_0010087))
NOS1, SCNN1G, SLC4A5 (increased urine bicarbonate level)
TECTB (abnormal cochlear frequency tuning; any anomaly in the frequency resolution of the cochlea, normally determined by the passive mechanical properties of the basilar membrane and active feedback from the outer hair cells which detect and amplify sound-induced basilar membrane motions (Mammalian Phenotype Ontology, MP_0006383))
APC, LHX1, NODAL, OTX2, SSBP3, WNT1 (absent midbrain)
ADORA1 (absent tubuloglomerular feedback response; absence of the blood flow control mechanism that is operated in the juxtaglomerular apparatus of the kidney and involved in renal autoregulation by limiting changes in the glomerular filtration rate. TGF responds to changes in the concentration of NaCl in the tubular fluid at the level of the macula densa (Mammalian Phenotype Ontology, MP_0011297))
PHC2, RARB, RARG (split cervical axis; the second cervical vertebra (C2) is divided into two branches by a median cleft (Mammalian Phenotype Ontology, MP_0010703))
CELSR1, KRT71 (whorled hair; an area of hair growing opposite in direction to the rest of the hair, a curl or swirl (Mammalian Phenotype Ontology, MP_0009457))
CYP26A1, DACT1, FGF10, NOG, TP63 (abnormal primitive urogenital sinus morphology; any structural anomaly of the ventral part of the cloaca remaining after septation of the rectum, which further develops into part of the bladder, part of the prostatic part of the male urethra and the urethra and vestibule in females (Mammalian Phenotype Ontology, MP_0010116))
PLEC (absent epidermis stratum basale; absence of the deepest layer of the epidermis, which is composed of dividing stem cells and anchoring cells (Mammalian Phenotype Ontology, MP_0001232))
PLG (esophageal ulcer; A gastrointestinal system disease that is located_in the esophagus. (Human Disease Ontology, DOID_6050))
ATP2B4, CEBPB, PIP, TOP3B, TRAF3IP2 (enlarged submandibular lymph nodes; increased size of the submandibular lymph nodes (Mammalian Phenotype Ontology, MP_0002742))
CUX1, EDA, EDAR, EDARADD (absent zigzag hairs; absence of the truncal hairs that have two or more sharp bends with diameter constrictions at the bends, and contain one air cell in the medulla (Mammalian Phenotype Ontology, MP_0006366))
GHRHR (absent somatotroph secretory granules; absence of vesicles derived from the golgi that contain somatotropin growth hormone to be released at the cell surface (Mammalian Phenotype Ontology, MP_0008437))
